# intestinal folate absorption

Organism: Macaca mulatta
Source: Gene Ontology annotations
Aspect: biological process
Evidence codes: IEA electronic annotation

Uptake of folic into the blood by absorption from the small intestine.

Genes annotated directly (1):
- FOLH1 (folate hydrolase 1): involved in, IEA

Identifier: GO:0098829
Parent terms: is a intestinal absorption
